Geranylgeranyl transferase (GGTase)
Therapeutic Target Database, clinical trial target

Synonyms: Geranylgeranyltransferase

Drugs by highest clinical status
Phase 1: PTX-100 (inhibitor)
